Gene list: abnormal liver cholesterol level
Species: Mus musculus (genes given as human orthologs)
Database: Harmonizome dataset MPO Gene-Phenotype Associations
Description: aberrant amount in the liver of the principal sterol of vertebrates and the precursor of many steroids, including bile acids and steroid hormones; it is a component of the plasma membrane lipid bilayer and of plasma lipoproteins and can be found in all animal tissues (Mammalian Phenotype Ontology, MP_0012776)
Link: http://www.informatics.jax.org/searches/Phat.cgi?id=MP:0012776
Set type: phenotype
Association: gene-phenotype associations from phenotyping studies of knockout mice
Measurement: association by various assays depending on phenotype

Genes (32):
ACOT13, APOF, DBI, DGAT1, DHCR7, DNAJC15, EPM2A, FABP6, FOXO1, LDLR, LEP, LIPA, MIR122, MTTP, NPC1, NPC2, NR1D1, NR1H3, NR1H4, OSMR, P2RY13, PEX2, PPARD, RGN, SCP2,
SIK3, SIRT3, SLC27A5, SREBF1, SREBF2, STARD10, STARD3
